Organism: Homo sapiens
Source: Gene Ontology annotations
Aspect: biological process
Evidence codes: IEA electronic annotation; ISS sequence or structural similarity; TAS traceable author statement

Genes annotated directly (2):
- PPP1R9B (protein phosphatase 1 regulatory subunit 9B): involved in, TAS PMID:11278317
- KIF26A (kinesin family member 26A): involved in, ISS; IEA

GO term: regulation of cell growth by extracellular stimulus
Any process in which external signals modulate the frequency, rate or extent of cell growth, the irreversible increase in size of a cell over time.
Identifier: GO:0001560
Synonyms: interpretation of external signals that regulate cell growth; regulation of cell growth by detection of exogenous stimulus; regulation of cell growth by sensing of exogenous stimulus; regulation of growth by exogenous signal; regulation of growth by exogenous stimuli; regulation of growth by exogenous stimulus
Parent terms: is a regulation of cell growth; part of cellular response to stimulus
